Muscle Hypotonia
Homo sapiens, Comparative Toxicogenomics Database

Identifier: MESH:D009123

Marker or mechanism genes (6):
- KANSL1 (KAT8 regulatory NSL complex subunit 1): PMID 22544363, 22544367
- ABAT (4-aminobutyrate aminotransferase): PMID 10407778
- CHST14 (carbohydrate sulfotransferase 14): PMID 20842734
- RRM2B (ribonucleotide reductase regulatory TP53 inducible subunit M2B): PMID 19138848
- MECP2 (methyl-CpG binding protein 2): PMID 19559301
- LETM1 (leucine zipper and EF-hand containing transmembrane protein 1): PMID 14706454
